# childhood medulloblastoma

Organism: Homo sapiens
Source: Harmonizome dataset DISEASES Text-mining Gene-Disease Association Evidence Scores
Set type: disease
Association: gene-disease associations from automated text-mining of biomedical literature
Measurement: association by text-mining

Genes (79):
- OR4C12 (olfactory receptor family 4 subfamily C member 12)
- NRBP2 (nuclear receptor binding protein 2)
- CADPS (calcium dependent secretion activator)
- SHH (sonic hedgehog signaling molecule)
- SUFU (SUFU negative regulator of hedgehog signaling)
- NIBAN1 (niban apoptosis regulator 1)
- SPINT2 (serine peptidase inhibitor, Kunitz type 2)
- PCDHGA10 (protocadherin gamma subfamily A, 10)
- ABCA8 (ATP binding cassette subfamily A member 8)
- PRDM13 (PR/SET domain 13)
- OMA1 (OMA1 zinc metallopeptidase)
- BCAT1 (branched chain amino acid transaminase 1)
- GAS7 (growth arrest specific 7)
- MYCN (MYCN proto-oncogene, bHLH transcription factor)
- LINC00207 (long independently transcribed non-coding RNA 207)
- SRRM4 (serine/arginine repetitive matrix 4)
- MYC (MYC proto-oncogene, bHLH transcription factor)
- ERBB4 (erb-b2 receptor tyrosine kinase 4)
- SH3GL1 (SH3 domain containing GRB2 like 1, endophilin A2)
- UNC5B (unc-5 netrin receptor B)
- MCM9 (minichromosome maintenance 9 homologous recombination repair factor)
- ZIC2 (Zic family zinc finger 2)
- JKAMP (JNK1/MAPK8 associated membrane protein)
- ADAM8 (ADAM metallopeptidase domain 8)
- PROM1 (prominin 1)
- NEO1 (neogenin 1)
- ATG12 (autophagy related 12)
- SOX11 (SRY-box transcription factor 11)
- GLI3 (GLI family zinc finger 3)
- CTNNB1 (catenin beta 1)
- SOX4 (SRY-box transcription factor 4)
- EPHB2 (EPH receptor B2)
- GLI1 (GLI family zinc finger 1)
- JAG2 (jagged canonical Notch ligand 2)
- MARK2 (microtubule affinity regulating kinase 2)
- NEFM (neurofilament medium chain)
- NOTCH2 (notch receptor 2)
- NOTCH2NLA (notch 2 N-terminal like A)
- TFAP2A (transcription factor AP-2 alpha)
- ERBB2 (erb-b2 receptor tyrosine kinase 2)
- MCRIP2 (MAPK regulated corepressor interacting protein 2)
- ERBB3 (erb-b2 receptor tyrosine kinase 3)
- NTN1 (netrin 1)
- RPL7A (ribosomal protein L7a)
- ATG7 (autophagy related 7)
- TP53 (tumor protein p53)
- GLI2 (GLI family zinc finger 2)
- NEFH (neurofilament heavy chain)
- EPHX1 (epoxide hydrolase 1)
- ELAVL1 (ELAV like RNA binding protein 1)
- RAB18 (RAB18, member RAS oncogene family)
- PPP1R12A (protein phosphatase 1 regulatory subunit 12A)
- SSTR2 (somatostatin receptor 2)
- SERPINB3 (serpin family B member 3)
- TOP1 (DNA topoisomerase I)
- CROCC (ciliary rootlet coiled-coil, rootletin)
- PLK1 (polo like kinase 1)
- OGG1 (8-oxoguanine DNA glycosylase)
- GFAP (glial fibrillary acidic protein)
- ABCB4 (ATP binding cassette subfamily B member 4)
- BMP7 (bone morphogenetic protein 7)
- GH1 (growth hormone 1)
- JAG1 (jagged canonical Notch ligand 1)
- BMI1 (BMI1 proto-oncogene, polycomb ring finger)
- DIABLO (diablo IAP-binding mitochondrial protein)
- NRG1 (neuregulin 1)
- SYP (synaptophysin)
- BSG (basigin (Ok blood group))
- PARP1 (poly(ADP-ribose) polymerase 1)
- PTGDS (prostaglandin D2 synthase)
- PTCH1 (patched 1)
- SOX9 (SRY-box transcription factor 9)
- MIB1 (MIB E3 ubiquitin protein ligase 1)
- HPGDS (hematopoietic prostaglandin D synthase)
- SLC10A1 (solute carrier family 10 member 1)
- PHF20 (PHD finger protein 20)
- MYCL (MYCL proto-oncogene, bHLH transcription factor)
- COA8 (cytochrome c oxidase assembly factor 8)
- RASSF1 (Ras association domain family member 1)
